# hsa-miR-1229

Organism: Homo sapiens
Source: Harmonizome dataset TargetScan Predicted Nonconserved microRNA Targets
Set type: microRNA
Association: target gene-microRNA associations predicted using nonconserved miRNA seed sequences
Measurement: association by computational motif search

microRNA 1229. microRNAs (miRNAs) are short (20-24 nt) non-coding RNAs that are involved in post-transcriptional regulation of gene expression in multicellular organisms by affecting both the stability and translation of mRNAs. miRNAs are transcribed by RNA polymerase II as part of capped and polyadenylated primary transcripts (pri-miRNAs) that can be either protein-coding or non-coding. The primary transcript is cleaved by the Drosha ribonuclease III enzyme to produce an approximately 70-nt stem-loop precursor miRNA (pre-miRNA), which is further cleaved by the cytoplasmic Dicer ribonuclease to generate the mature miRNA and antisense miRNA star (miRNA*) products. The mature miRNA is incorporated into a RNA-induced silencing complex (RISC), which recognizes target mRNAs through imperfect base pairing with the miRNA and most commonly results in translational inhibition or destabilization of the target mRNA. The RefSeq represents the predicted microRNA stem-loop. [provided by RefSeq, Sep 2009] (NCBI Entrez Gene Database, 100302156)

Genes (383):
MRPL30, ZDBF2, LHX9, ZNF718, WDR89, GCM1, MAGEB18, KHDC1L, DSG1, TERF2, PRSS12, ZNF684, ZNF85, PINK1, ZDHHC9, KHDC1, PIK3R4, PLPPR1, SEC23IP, FKBP1A, CISD2, SCGB2A2, HLCS, RBL2, TSEN2,
MTOR, HDDC2, POLQ, NUDT19, FKBP5, CEP192, DDN, SNCA, DRD1, NCR3LG1, SEMA3G, RASAL2, SLC7A8, SEC23B, CASC3, ANGPT1, SIGLECL1, FUCA2, ENY2, BRWD1, ZNF573, ZNF780B, C17orf78, TRPC6, PPP1R17,
FAM228A, ZNF107, ASCC3, LSM11, SFXN1, SAMD7, TKFC, USP4, ZNF14, RNF187, TLCD5, GHR, B3GNT1, DAAM2, SUPT6H, TMPPE, MATN2, EIF2A, TNFSF10, FDFT1, STOML3, CEP44, VPS18, PKIB, PPM1A,
PIWIL2, SHISA9, XG, PKD1L1, TMEM220, FOXA3, BLMH, CEACAM6, MED18, PCSK7, NRIP3, BMF, TAL1, ZNF19, CCR5, XPNPEP2, SLC12A2, PLAUR, MED29, ZNF229, ARL6IP5, ZNF594, OOSP2, ZNF714, ANKIB1,
AADACL4, ZCCHC17, SYNJ2BP, CYP27B1, KLHL40, SAYSD1, SH3PXD2B, ZNF83, CNOT7, EXTL1, ZNF765, NDUFAF5, TREM1, TLDC2, SPOCK2, GNRHR, BRAF, PPP4R4, COQ8A, SIRPB1, ZNF135, ZNF322P1, RBAK, CNOT4, ZNF431,
MELTF, GREB1, ZNF778, SPATA31H1, MIS18BP1, ARMC5, ACP3, POGLUT1, COL9A1, ZNF780A, ILDR2, ZNF333, CUL5, GMEB2, LGALS3BP, TPD52L2, NUMB, POU4F2, LGALSL, HAL, DNASE1L1, PRY, C22orf46P, CIPC, ZNF76,
FMNL3, SLC5A2, PRY2, UQCC6, SPSB1, ZNF430, MED15, ANO5, OGA, HTR1D, MKX, NBPF11, ZC3HAV1, CADM3, TMEM254, SPHK1, DIRAS2, HS6ST2, SLC39A7, KCTD7, WDR81, ETS1, ISCA1, WDR35, CRLF1,
SHC1, TMED2, SLC45A2, HMGA2, ZNF662, GAD1, TGFBR3, PLVAP, SULT4A1, TFEB, ZG16, TIMELESS, PTPRD, GJB3, IL7, ZNF680, GFOD1, FAM107B, MAGEA4, MMP10, ZNF781, SNX33, KIF3C, RXRB, SPHKAP,
PPP1R14C, PLCL1, MAP4K4, KRT74, TCEANC, EHD3, ZSCAN29, TSEN34, TIPE1, RNF121, SYNM, YTHDF3, LPP, NLRP2, GUCA1A, SLC35C1, ULK2, MOCS1, EGFLAM, TBX18, SUMO1, APOOL, DUT, MATN1, TOMM20,
C21orf91, CHST6, CCSER1, CACNA1E, PDZD7, RPP25, TRIM13, FBXO17, NONO, SERINC3, ADAM12, PPP1R26, RIC3, MGAM, TCTN1, MIMS1, MFAP3, SH2D3A, RPL34, AK2, AKIRIN1, ZNF208, SS18L2, NECTIN4, TPRG1,
ITGA7, L2HGDH, TNNI1, KRCC1, RIMKLA, PLAC8, ITGB8, RHOV, SLC11A2, TMEM95, GFOD2, HDAC5, MECOM, LSMEM2, RAB33B, ANKRD33B, DCAF5, TMEM260, TMEM235, CDY1, WASHC2A, TMEM209, UGT2B7, PDE7A, TMIE,
USB1, CCNG2, CDY1B, CBL, CCNF, TRIM21, LPGAT1, COTL1, ENPEP, IQCJ, PLCG1, OSBPL7, PIK3R6, IMPG2, DMRT1, ZNF37A, XKRX, KCNJ14, JAKMIP3, RABIF, MRPL15, ST6GAL1, AMZ1, MPPED2, NDST1,
NPEPPS, DENND11, DCAF12L1, SPECC1L, LTN1, RTN4IP1, NKAIN1, MTNAP1, SLC25A20, SLC35D1, ELOVL6, TNC, ADGRF1, PEX11B, UNC119B, DAG1, PGAP4, ANKRD20A1, EYS, BTBD1, SLC6A20, ANKRD20A3P, ANKRD20A2P, RCAN1, LINC02897,
ACKR5, RBPMS, HEPHL1, EFCAB13, TMPRSS2, AWAT2, PIP4P2, AGPAT4, PDGFD, UBE3A, NRL, SNRK, RALA, NKX3-1, NTNG2, OTUD7B, PLOD1, CPOX, OXNAD1, ARIH1, PRLHR, OAS2, THUMPD1, GALNT16, GPAT3,
RETSAT, KIDINS220, ZNF322, ANKRD20A4P, AVPR1A, SKAP1, ZKSCAN2, RBM14-RBM4, ALPK1, PDGFRA, VGLL2, SMAD2, RAD50, FANCG, HOXD10, ZNF460, CGNL1, CD200R1L, RBM4, ATF7IP2, LRR1, IL17D, ZPLD1, GOPC, IRF4,
PXMP4, AMMECR1, SLC16A7, CTH, SYNPO2, OSMR, IER3IP1, CAPZA1

Link: http://www.targetscan.org/cgi-bin/targetscan/vert_70/targetscan.cgi?mirg=hsa-miR-1229
